KCTD21-AS1
Homo sapiens, Enrichr library lncHUB lncRNA Co-Expression

Set type: genes whose expression correlates most with the named gene across public RNA-seq samples
Resource: https://amp.pharm.mssm.edu/lnchub/

Genes (100):
KLHL35, TPCN2, RAB6A, IP6K1, PPFIA1, MEGF9, RSF1, CCDC87, VPS52, INTS4, RAB6D, DUXB, PAK1, PPME1, TEX2, ZKSCAN4, TSNAX-DISC1, PAAF1, ZNF687, NEU3, HARBI1, PC, ZNF512B, FBXW8, CCDC194,
C2orf42, TSGA13, THAP12, KCTD14, C11orf24, SPATA31H1, CLPTM1, ARRB1, ZNF222, ABCD3, GAB2, XRRA1, TSKU, SLC25A44, THRSP, KMT5B, AFF3, CABLES1, POLD3, ZNF2, ACCSL, TENM4, COA4, FAM86C1P, SCGB2A2,
TMEM135, KCTD21, ZNF709, MARK4, NDUFC2, RNF169, ZBTB9, UVRAG, CELSR2, PTPN23, SOCS6, CLPB, AQP11, SPCS2, PAX3, AMBRA1, ZNF45, HTR1B, MAMLD1, KIF13A, RPS3, GVQW3, NARS2, ATRN, THNSL1,
ZHX2, ZFYVE1, CTSF, ZNF425, ALG8, EMSY, OTUD7B, PNPLA3, CLNS1A, AAMDC, RTN2, NR2F6, RAB6C, TYW2, NHLRC1, FTCDNL1, NDUFC2-KCTD14, C2CD3, USP35, ZNF619, ACER3, TFAP2A, PEX19, RAB38, ZC3H10
